Dysgenesis of the basal ganglia
Homo sapiens, Human Phenotype Ontology gene annotations

Structural abnormality of the basal ganglia related to defective development.

Identifier: HP:0025102
Synonyms: Basal ganglia dysgenesis
Parent terms: is a Abnormal basal ganglia morphology

Genes with this phenotype in their diseases (5):
- CAMSAP1 (calmodulin regulated spectrin associated protein 1): cortical dysplasia, complex, with other brain malformations 12 (OMIM:620316, 7/7)
- TUBA1A (tubulin alpha 1a): Lissencephaly due to TUBA1A mutation (ORPHA:171680, very frequent)
- TUBB (tubulin beta class I): complex cortical dysplasia with other brain malformations 6 (OMIM:615771, 3/3)
- TUBB2B (tubulin beta 2B class IIb): Polymicrogyria due to TUBB2B mutation (ORPHA:300573, occasional)
- TUBB3 (tubulin beta 3 class III): fibrosis of extraocular muscles, congenital, 3A, with or without extraocular involvement (OMIM:600638, 4/7)
